# TG(20:5(5Z,8Z,11Z,14Z,17Z)/22:1(13Z)/o-18:0)

Organism: Homo sapiens
Source: Harmonizome dataset HMDB Metabolites of Enzymes
Set type: metabolite
Association: protein-metabolite associations by manual literature curation
Measurement: association by literature curation

Genes (34):
APOA1, APOA4, APOA5, APOB, APOC3, APOE, CD36, CEL, CES1, CETP, CPT1A, CPT1B, CPT2, DGAT1, DGAT2, LIPA, LIPC, LIPE, LIPF, LIPG, LPL, MGLL, MOGAT1, MOGAT2, MOGAT3,
MTTP, P4HB, PLB1, PNLIP, PNLIPRP1, PNLIPRP2, PNPLA3, PNPLA4, SLC27A1

Link: http://www.hmdb.ca/metabolites/HMDB55740
